dorsal root ganglion development
Mus musculus, Gene Ontology annotations

The process whose specific outcome is the progression of a dorsal root ganglion over time, from its formation to the mature structure.

Identifier: GO:1990791
Synonyms: DRG development
Parent terms: is a ganglion development
Child terms with annotated genes: dorsal root ganglion morphogenesis (2)
Aspect: biological process
Evidence codes: IEA electronic annotation; IMP mutant phenotype; ISO sequence orthology; ISS sequence or structural similarity

Genes annotated directly (4):
- Unc5c (unc-5 netrin receptor C): involved in, ISS; IEA; ISO
- Ctnnb1 (catenin beta 1): involved in, IMP (happens during embryo development) PMID:11262227
- Tubb3 (tubulin, beta 3 class III): involved in, ISS; IEA; ISO
- Pou4f2 (POU domain, class 4, transcription factor 2): involved in, IMP PMID:10357904

Further genes annotated to more specific terms (2):
- Nrp1 (neuropilin 1)
- Nrp2 (neuropilin 2)
